# glutamate receptor activity

Organism: Macaca mulatta
Source: Gene Ontology annotations
Aspect: molecular function
Evidence codes: IBA biological aspect of ancestor; IEA electronic annotation

Combining with glutamate and transmitting the signal from one side of the membrane to the other to initiate a change in cell activity.

Genes annotated directly (2):
- GRIN3A (glutamate ionotropic receptor NMDA type subunit 3A): enables, IBA
- GRIN3B (glutamate ionotropic receptor NMDA type subunit 3B): enables, IBA

Genes annotated directly: enables, IEA (8):
- GRM1 (glutamate metabotropic receptor 1)
- GRM2 (glutamate metabotropic receptor 2)
- GRM3 (glutamate metabotropic receptor 3)
- GRM4 (glutamate metabotropic receptor 4)
- GRM5 (glutamate metabotropic receptor 5)
- GRM6 (glutamate metabotropic receptor 6)
- GRM7 (glutamate metabotropic receptor 7)
- GRM8 (glutamate metabotropic receptor 8)

Further genes annotated to more specific terms (16):
- GRIA4 (glutamate ionotropic receptor AMPA type subunit 4)
- GRIN2C (glutamate ionotropic receptor NMDA type subunit 2C)
- GRID2 (glutamate ionotropic receptor delta type subunit 2)
- GRIN2D (glutamate ionotropic receptor NMDA type subunit 2D)
- GRIK3 (glutamate ionotropic receptor kainate type subunit 3)
- GRIA2 (glutamate ionotropic receptor AMPA type subunit 2)
- GRIN2A (glutamate ionotropic receptor NMDA type subunit 2A)
- GRID1 (glutamate ionotropic receptor delta type subunit 1)
- GRIA1 (glutamate ionotropic receptor AMPA type subunit 1)
- GRIK1 (glutamate ionotropic receptor kainate type subunit 1)
- GRIA3 (glutamate ionotropic receptor AMPA type subunit 3)
- GRIK4 (glutamate ionotropic receptor kainate type subunit 4)
- GRIK5 (glutamate ionotropic receptor kainate type subunit 5)
- GRIN2B (glutamate ionotropic receptor NMDA type subunit 2B)
- GRIN1 (glutamate ionotropic receptor NMDA type subunit 1)
- GRIK2 (glutamate ionotropic receptor kainate type subunit 2)

Identifier: GO:0008066
Parent terms: is a transmembrane signaling receptor activity
Child terms with annotated genes: glutamate-gated receptor activity (18); G protein-coupled glutamate receptor activity (9)
